# mitotic spindle elongation (GO:0000022)

Organism: Saccharomyces cerevisiae
Source: YeastEnrichr library GO Biological Process 2018
Set type: genes annotated to a Gene Ontology biological process

Genes (13):
ASE1 BIK1 BIR1 CBF2 CDC14 CIN8 KIP1 SHE1 SPC110 SPC72 TVP38 UBC9 YHS7
